Organism: Homo sapiens
Source: DSigDB
Evidence: text mining of abstracts

Genes named with it (128):
- ABCA1 (ATP binding cassette subfamily A member 1): PMID 24333613, 20655383, 21666107, 22659808, 21622945, 22761953
- ABCG2 (ATP binding cassette subfamily G member 2 (JR blood group)): PMID 20350646, 22004608, 22004608, 20804740, 20804740
- ACKR5 (atypical chemokine receptor 5): PMID 20445733, 22496599, 22496599, 21148223, 20814199, 23378611
- ADIPOR1 (adiponectin receptor 1): PMID 20028965, 20028965, 20965162, 24178343, 22120832, 23889082
- AGT (angiotensinogen): PMID 22659808, 23791613, 19906946, 21269478, 22887358, 22999334
- ALB (albumin): PMID 21562061, 20499046, 24527576, 24001946, 20110146, 21454723
- APOBEC3B (apolipoprotein B mRNA editing enzyme catalytic subunit 3B): PMID 21206970, 21979952, 22967709, 24897284, 23783408, 23783408
- APP (amyloid beta precursor protein): PMID 23944058, 20336061, 20336061, 22997831, 23944055, 23944054
- ATP8A2 (ATPase phospholipid transporting 8A2): PMID 22962578, 21282637, 20803707, 21435140, 22888363, 20945045
- AURKB (aurora kinase B): PMID 24623782, 21247645, 21666107, 23175826, 23153990, 21090814
- BCL2 (BCL2 apoptosis regulator): PMID 20164119, 23686733, 20803707, 23569141, 21206444, 19956851
- BDNF-AS (BDNF antisense RNA): PMID 24136217, 20298677, 21819712, 23927864, 24566814
- BFAR (bifunctional apoptosis regulator): PMID 20851881, 20851881, 19783811, 24534255, 24335393
- CASP3 (caspase 3): PMID 20028965, 20068562, 22129539, 20164119, 22448163, 20803707
- CBL (Cbl proto-oncogene): PMID 21695433, 20930300, 20810566, 23270804, 20447773, 22197396
- CCN2 (cellular communication network factor 2): PMID 22424626, 19902320, 22350950, 22215258, 20684283, 22221312
- CD34 (CD34 molecule): PMID 23607770, 23159076, 22966220, 21683949, 21956421
- CDH2 (cadherin 2): PMID 21429973, 24604887, 22472882, 20164153, 20234816, 20178607
- CDK5 (cyclin dependent kinase 5): PMID 21892191, 23562662, 20651683, 20651683, 23581463, 23581463
- CDT1 (chromatin licensing and DNA replication factor 1): PMID 20350646, 20350646, 22052411, 22052411, 22052411, 23897176
- CEACAM1 (CEA cell adhesion molecule 1): PMID 20148906, 22286232, 20354684, 22967709, 21525623, 20362079
- CFB (complement factor B): PMID 23686733, 20684283, 23690773, 19833879, 19833879
- CNR1 (cannabinoid receptor 1): PMID 22268426, 23918561, 24117256, 24722948, 24722948
- COX8C (cytochrome c oxidase subunit 8C): PMID 21189228, 23885096, 21059469, 21996045, 23326314, 23627357
- CXCL10 (C-X-C motif chemokine ligand 10): PMID 20206950, 20206950, 24953713, 20299237, 22633083, 22633083
- CXXC1 (CXXC finger protein 1): PMID 23121773, 19883672, 23321237, 23321237, 22815875, 20130530
- CYGB (cytoglobin): PMID 21245287, 22419147, 22942318, 23064958, 22930276, 19884280
- CYP26A1 (cytochrome P450 family 26 subfamily A member 1): PMID 21521770, 19884280, 19884280, 19884280, 19884280
- CYP2C8 (cytochrome P450 family 2 subfamily C member 8): PMID 21499911, 21245287, 23307233, 22242967, 22242967, 22680343
- DAND5 (DAN domain BMP antagonist family member 5): PMID 19912441, 23370576, 24244514, 24361375, 24287871
- DDR2 (discoidin domain receptor tyrosine kinase 2): PMID 24065084, 22654831, 20028987, 22087241, 23500012, 22652199
- DECR1 (2,4-dienoyl-CoA reductase 1): PMID 24588364, 19520921, 23212557, 22542658, 21571064, 22572850
- DHFR (dihydrofolate reductase): PMID 21034554, 21723508, 21839072, 22888363, 22467681, 24361375
- DIANPH: PMID 22350950, 20583206, 24772448, 24489534, 20110146, 22723267
- DPP4 (dipeptidyl peptidase 4): PMID 24362726, 20455069, 24265769, 21491115, 22701240, 22433315
- EDN1 (endothelin 1): PMID 20546541, 21926265, 21926265, 24701204, 24188042, 24244514
- EPHB2 (EPH receptor B2): PMID 22129539, 22966220, 23175826, 25052610, 22580003, 23494891
- ETFB (electron transfer flavoprotein subunit beta): PMID 22751189, 22111775, 20484415, 20484415, 23686469
- F3 (coagulation factor III, tissue factor): PMID 22425902, 22425902, 21429973, 22140576, 22784355, 20345975
- FABP4 (fatty acid binding protein 4): PMID 20160124, 22286232, 20974124, 22046439, 22951341, 22886403
- FGF21 (fibroblast growth factor 21): PMID 24049735, 24049735, 22315431, 22315431, 20506638, 23897951
- FN1 (fibronectin 1): PMID 23772491, 20729387, 23106849, 20363918, 21193042, 22174924
- G6PC1 (glucose-6-phosphatase catalytic subunit 1): PMID 22227338, 23402910, 21507897, 24200792, 23047945, 24550994
- GCG (glucagon): PMID 21165811, 20871477, 22076469, 24623020, 22405264, 22245388
- GCK (glucokinase): PMID 22227338, 23731245, 20814756, 20393157, 23047945, 20932825
- GINS1 (GINS complex subunit 1): PMID 24323842, 20299470, 24779192, 23519881, 23610006, 22563432
- GLI2 (GLI family zinc finger 2): PMID 21911496, 20945045, 21454668, 19926782, 20979792, 19712722
- GLP1R (glucagon like peptide 1 receptor): PMID 23204146, 20887302, 23999197, 24435322, 21734532
- GP6 (glycoprotein VI platelet): PMID 22738654, 20950277, 21034554, 21034554, 21034554, 22023892
- GPX1 (glutathione peroxidase 1): PMID 20959537, 24507674, 20828602, 19779845, 24249632, 20345975
- HBB (hemoglobin subunit beta): PMID 20371759, 21339545, 24304257, 23680059, 20425063, 21289618
- HEBP1 (heme binding protein 1): PMID 23933652, 21333731, 23731245, 23954466, 20345975, 23022408
- HERC2 (HECT and RLD domain containing E3 ubiquitin protein ligase 2): PMID 23105093, 23105093, 23892005, 23390020, 24095827
- HLP (hyperkeratosis lenticularis perstans): PMID 22680343, 22942318, 23064958, 23629743, 21697463, 21832258
- HMOX1 (heme oxygenase 1): PMID 21690483, 21660147, 21660147, 24485891, 20163460, 24412385
- HSD11B1 (hydroxysteroid 11-beta dehydrogenase 1): PMID 20573187, 22474523, 20971975, 21544727, 19896232, 19833879
- ICAM1 (intercellular adhesion molecule 1): PMID 21125406, 21537328, 20606418, 23514230, 21996491, 24908235
- IDE (insulin degrading enzyme): PMID 22037925, 21837368, 22654727, 24200792, 24200792, 21765445
- IFNA1 (interferon alpha 1): PMID 24933538, 20206950, 23034049, 23142249, 24932497
- IFNG (interferon gamma): PMID 20650758, 24933538, 22982856, 21700474, 20357998
- IGFBP1 (insulin like growth factor binding protein 1): PMID 20671417, 24778188, 23864113, 23864113, 20843793, 20484701
- IL10 (interleukin 10): PMID 21455100, 21193042, 21893696, 21893696, 19922961, 22982856
- IL13 (interleukin 13): PMID 20880548, 19896472, 24858619, 24858619, 23848565
- IL18 (interleukin 18): PMID 21088234, 19922961, 21700474, 22815875, 24632545
- IL27 (interleukin 27): PMID 22192475, 24078927, 24078927, 24269293, 21465278, 19896472
- IL4 (interleukin 4): PMID 20880548, 21575348, 22938665, 23291914, 19896472, 23848565
- IL5 (interleukin 5): PMID 22192475, 21435906, 24628018, 24628018, 23848565
- IL6 (interleukin 6): PMID 22219595, 23476686, 21224499, 24333613, 20921996, 23572494
- INS (insulin): PMID 21882526, 19895635, 22506686, 23047688, 24597633, 23323803
- INSR (insulin receptor): PMID 24553405, 23762875, 21532596, 22109891, 22431203, 22428467
- IRF6 (interferon regulatory factor 6): PMID 24497162, 24485891, 21501147, 21104157, 21734368, 20034949
- IRS2 (insulin receptor substrate 2): PMID 22805086, 20814756, 23372643, 24095827, 20518698
- IRS4 (insulin receptor substrate 4): PMID 24144747, 24144747, 23944054, 23944054, 22036866, 24649407
- ISYNA1 (inositol-3-phosphate synthase 1): PMID 21034324, 22315311, 22543687, 22448163, 21490083, 21995307
- KCNJ11 (potassium inwardly rectifying channel subfamily J member 11): PMID 22394376, 22040435, 20823565, 22433315, 21863614, 21863614
- LCN2 (lipocalin 2): PMID 23885013, 23885013, 24732082, 20974668, 20974668
- LDHA (lactate dehydrogenase A): PMID 20028965, 22609424, 23662406, 22784355, 21959602
- LEP (leptin): PMID 22532295, 20094971, 22581835, 23378611, 21430606, 21532596
- LIPE (lipase E, hormone sensitive type): PMID 20195573, 20074659, 21499898, 20950707, 24791501, 21569430
- LNPEP (leucyl and cystinyl aminopeptidase): PMID 22178829, 19338997, 23662406, 21501066, 22883405, 24359430
- LPL (lipoprotein lipase): PMID 20195573, 21392566, 22467681, 22212431, 20376096, 23376076
- MAPK3 (mitogen-activated protein kinase 3): PMID 20205597, 24424383, 20617080, 22659808, 23175826, 24628018
- MMP2 (matrix metallopeptidase 2): PMID 22564235, 21247645, 20226009, 20178607, 21450068
- MMP9 (matrix metallopeptidase 9): PMID 21208653, 22415569, 20482873, 20482873, 20206835, 21248758
- MPO (myeloperoxidase): PMID 20969457, 21440907, 23569141, 23905837, 24373843, 21455100
- MTOR (mechanistic target of rapamycin kinase): PMID 22467681, 20484701, 20600147, 24391749, 20455996
- NELFCD (negative elongation factor complex member C/D): PMID 21575348, 20299237, 22633083, 22944249, 24359430
- NFKB2 (nuclear factor kappa B subunit 2): PMID 20653751, 21501147, 22841546, 19997048, 24612634, 20234816
- NOX4 (NADPH oxidase 4): PMID 19520921, 22542658, 22572850, 20622120, 23372933, 21762184
- NPHS1 (NPHS1 adhesion molecule, nephrin): PMID 20814199, 19906946, 20840470, 21514419, 20606418, 20377774
- NR3C1 (nuclear receptor subfamily 3 group C member 1): PMID 21811679, 21667402, 21383592, 21325145, 23130316, 21636793
- OPTN (optineurin): PMID 21167254, 21148223, 21745193, 23378611, 24260304, 24260304
- PALS2 (protein associated with LIN7 2, MAGUK p55 family member): PMID 20427485, 20938219, 20510595, 24338223, 20829614, 20350367
- PCNA (proliferating cell nuclear antigen): PMID 21683949, 21572083, 22752619, 21123490, 23069375, 20156580
- PGD (phosphogluconate dehydrogenase): PMID 22223330, 21622945, 21059469, 22240665, 21093860, 23823656
- PHETA1 (PH domain containing endocytic trafficking adaptor 1): PMID 23566279, 24588364, 23268412, 20945045, 22575275, 20393157
- PITX1 (paired like homeodomain 1): PMID 22034049, 19815243, 21031343, 23445141, 21424914
- PNPLA2 (patatin like domain 2, triacylglycerol lipase): PMID 21585347, 22815850, 24550994, 24424059, 23889082, 23710163
- PNPLA3 (patatin like domain 3, 1-acylglycerol-3-phosphate O-acyltransferase): PMID 20594555, 19940263, 22532295, 20028965, 23776497, 23122070
- POLD4 (DNA polymerase delta 4, accessory subunit): PMID 23032483, 22543687, 22966220, 20211202, 25101993, 22593579
- PPARA (peroxisome proliferator activated receptor alpha): PMID 21626786, 24974466, 20025845, 19757489, 20430009, 20725514
- PPARG (peroxisome proliferator activated receptor gamma): PMID 20471839, 19775877, 19895635, 20167993, 21626786, 22819190
- PPARGC1A (PPARG coactivator 1 alpha): PMID 21723971, 23554809, 23426382, 21373642, 24938300, 24558078
- PRDM16 (PR/SET domain 16): PMID 22405074, 23166672, 21723971, 19834471, 22575275
- PRRT2 (proline rich transmembrane protein 2): PMID 23479332, 21986923, 20008283, 20227502, 20032081, 21333731
- PTEN (phosphatase and tensin homolog): PMID 20663321, 24491054, 19520921, 22887358, 22543585, 21111719
- PTK2B (protein tyrosine kinase 2 beta): PMID 20212046, 20943749, 24842333, 22056597, 21090814, 24200792
- PTPN1 (protein tyrosine phosphatase non-receptor type 1): PMID 21963632, 21963632, 22197396, 21720040, 21720040, 24553405
- RETN (resistin): PMID 23776497, 21557697, 20180607, 20093039, 22110480, 20121886
- RHO (rhodopsin): PMID 20795574, 21745121, 21219420, 21599458, 20847119, 19910632
- RNASEH2A (ribonuclease H2 subunit A): PMID 24788520, 20519122, 22778214, 23105093, 23105093, 23791613
- ROCK1 (Rho associated coiled-coil containing protein kinase 1): PMID 22479536, 22707243, 19951697, 20130530, 21450068, 19923143
- ROS1 (ROS proto-oncogene 1, receptor tyrosine kinase): PMID 24865672, 23627890, 22277722, 20674860, 22109891, 21123490
- RUNX2 (RUNX family transcription factor 2): PMID 22886403, 22886403, 20938219, 21839072, 21839072, 23700717
- SERPINB2 (serpin family B member 2): PMID 22415569, 21757225, 21757225, 21525623, 24265769, 24744899
- SLC25A20 (solute carrier family 25 member 20): PMID 20880548, 21113404, 21975308, 20482873, 22997831, 23322813
- SLC2A4 (solute carrier family 2 member 4): PMID 22037422, 21167254, 23111893, 21213398, 22015196, 22015196
- SLC7A1 (solute carrier family 7 member 1): PMID 23632742, 24729976, 22609424, 22962578, 22237966, 21765445
- SMAD2 (SMAD family member 2): PMID 21926264, 21836474, 22215258, 22174924, 24500776, 20178607
- SREBF1 (sterol regulatory element binding transcription factor 1): PMID 21059469, 22726273, 21507897, 21849520, 23710163
- TAOK1 (TAO kinase 1): PMID 21247645, 22524690, 24260304, 22572850, 23034049, 21483233
- TAS2R62P (taste 2 receptor member 62, pseudogene): PMID 23944058, 19621015, 22997831, 23944055, 23944054, 23944054
- TLR4 (toll like receptor 4): PMID 22529965, 21440907, 23537035, 22841546, 21880694, 21880694
- TNF (tumor necrosis factor): PMID 23111964, 23111964, 21798687, 21911496, 22496599, 20382448
- TRAPPC9 (trafficking protein particle complex subunit 9): PMID 21827622, 22716287, 24112179, 20814411, 24612634, 24295779
- UCP2 (uncoupling protein 2): PMID 23500012, 23500012, 20404217, 20404217, 22849356, 22849356
- VEGFA (vascular endothelial growth factor A): PMID 21885829, 21885829, 21986923, 24527576, 24787994, 20546541
- ZNF234 (zinc finger protein 234): PMID 19757489, 24244514, 21338579, 21338579, 24895737, 21076077

Compound: rosiglitazone
